Organism: Mus musculus
Source: Alliance of Genome Resources curated wild-type expression
Aspect: anatomical structure

Genes expressed here (2):
- Il11ra1 (interleukin 11 receptor subunit alpha 1): (TS28, RNA in situ) PMID:21741611
- Gsk3a (glycogen synthase kinase 3 alpha): (TS28, knock-in reporter) PMID:23185619

Structure: frontonasal suture
Identifier: EMAPA:35359
Parent terms: is a craniofacial suture
